Organism: Bos taurus
Source: Gene Ontology annotations
Aspect: biological process
Evidence codes: IEA electronic annotation; ISS sequence or structural similarity

Genes annotated directly (5):
- DAB2IP (DAB2 interacting protein): involved in, IEA
- ITGB1BP1 (integrin subunit beta 1 binding protein 1): involved in, ISS
- NOTCH1 (notch receptor 1): involved in, IEA
- VEGFA (vascular endothelial growth factor A): involved in, ISS
- YWHAZ (tyrosine 3-monooxygenase/tryptophan 5-monooxygenase activation protein zeta): involved in, IEA

Further genes annotated to more specific terms (25):
BMP4, BMP7, CELSR1, DEAF1, FUZ, GATA3, GREM1, HOXA1, IRX1, IRX2, IRX3, LMO4, LRP2, MTHFD1L, NOG, OSR1, PHACTR4, PLXNB2, PRICKLE1, PTCH1, SCRIB, SIX1, SLC39A12, TGFB1, TRAF6

GO term: tube formation
Creation of the central hole of a tube in an anatomical structure through which gases and/or liquids flow.
Identifier: GO:0035148
Synonyms: tube lumen formation
Parent terms: is a anatomical structure formation involved in morphogenesis; part of tube morphogenesis
Child terms with annotated genes: tube closure (12); semicircular canal formation (1); epithelial tube formation (24)
